Disease: spermatogenic failure 84
Species: Xenopus tropicalis
Database: Alliance of Genome Resources disease annotations
Description: A spermatogenic failure characterized by multiple morphologic abnormalities of the sperm flagella, resulting in severely reduced motility, that has material basis in homozygous or compound heterozygous mutation in the CFAP61 gene on chromosome 20p11.23.
Identifier: DOID:0070583
Synonyms: SPGF84
Parent terms: is a autosomal recessive disease; is a spermatogenic failure
Evidence codes: IEA electronic annotation

Associated genes (1):
- cfap61 (cilia and flagella associated protein 61): implicated via orthology, IEA based on CFAP61 (Hsa)
